Gene set: abnormal hair pattern
Species: Homo sapiens
Database: Harmonizome dataset HPO Gene-Disease Associations
Description: An abnormality of the distribution of hair growth. (Human Phenotype Ontology, HP_0010720)
Link: http://compbio.charite.de/hpoweb/showterm?id=HP:0010720
Set type: phenotype
Association: gene-phenotype associations by mapping disease genes to disease phenotypes
Measurement: association by data aggregation

Genes (99):
- CREBBP (CREB binding lysine acetyltransferase)
- ASXL1 (ASXL transcriptional regulator 1)
- RAF1 (Raf-1 proto-oncogene, serine/threonine kinase)
- ALX3 (ALX homeobox 3)
- POLR1C (RNA polymerase I and III subunit C)
- TCF12 (transcription factor 12)
- WASHC5 (WASH complex subunit 5)
- PEPD (peptidase D)
- CNBP (CCHC-type zinc finger nucleic acid binding protein)
- RAB3GAP1 (RAB3 GTPase activating protein catalytic subunit 1)
- FGD1 (FYVE, RhoGEF and PH domain containing 1)
- KAT6B (lysine acetyltransferase 6B)
- TBC1D20 (TBC1 domain family member 20)
- MID1 (midline 1)
- STAMBP (STAM binding protein)
- TP63 (tumor protein p63)
- MEOX1 (mesenchyme homeobox 1)
- NELFA (negative elongation factor complex member A)
- FGFR2 (fibroblast growth factor receptor 2)
- LRPPRC (leucine rich pentatricopeptide repeat containing)
- KCNJ8 (potassium inwardly rectifying channel subfamily J member 8)
- BRAF (B-Raf proto-oncogene, serine/threonine kinase)
- TBX6 (T-box transcription factor 6)
- DOCK7 (dedicator of cytokinesis 7)
- NSUN2 (NOP2/Sun RNA methyltransferase 2)
- MAP2K1 (mitogen-activated protein kinase kinase 1)
- NRAS (NRAS proto-oncogene, GTPase)
- PEX19 (peroxisomal biogenesis factor 19)
- NSD2 (nuclear receptor binding SET domain protein 2)
- KRT85 (keratin 85)
- SRCAP (Snf2 related CREBBP activator protein)
- SLC12A6 (solute carrier family 12 member 6)
- TCOF1 (treacle ribosome biogenesis factor 1)
- KDM5C (lysine demethylase 5C)
- EPHX1 (epoxide hydrolase 1)
- B3GAT3 (beta-1,3-glucuronyltransferase 3)
- ABCC9 (ATP binding cassette subfamily C member 9)
- CHRNG (cholinergic receptor nicotinic gamma subunit)
- SNRPN (small nuclear ribonucleoprotein polypeptide N)
- SMC3 (structural maintenance of chromosomes 3)
- TECPR2 (tectonin beta-propeller repeat containing 2)
- HSPG2 (heparan sulfate proteoglycan 2)
- HNF1B (HNF1 homeobox B)
- RAB3GAP2 (RAB3 GTPase activating non-catalytic protein subunit 2)
- ANKRD11 (ankyrin repeat domain 11)
- PHF8 (PHD finger protein 8)
- NBN (nibrin)
- GRIP1 (glutamate receptor interacting protein 1)
- RAB18 (RAB18, member RAS oncogene family)
- FGFR3 (fibroblast growth factor receptor 3)
- RAD21 (RAD21 cohesin complex component)
- LRP5 (LDL receptor related protein 5)
- ALDOA (aldolase, fructose-bisphosphate A)
- RIT1 (Ras like without CAAX 1)
- HDAC8 (histone deacetylase 8)
- SMC1A (structural maintenance of chromosomes 1A)
- ARX (aristaless related homeobox)
- UBE2A (ubiquitin conjugating enzyme E2 A)
- SHOC2 (SHOC2 leucine rich repeat scaffold protein)
- NDN (necdin, MAGE family member)
- SMARCA2 (SWI/SNF related BAF chromatin remodeling complex subunit ATPase 2)
- MAN2B1 (mannosidase alpha class 2B member 1)
- TWIST1 (twist family bHLH transcription factor 1)
- A2ML1 (alpha-2-macroglobulin like 1)
- WRN (WRN RecQ like helicase)
- TSC1 (TSC complex subunit 1)
- NOTCH2 (notch receptor 2)
- NSD1 (nuclear receptor binding SET domain protein 1)
- NF1 (neurofibromin 1)
- LIG4 (DNA ligase 4)
- UBR1 (ubiquitin protein ligase E3 component n-recognin 1)
- GNE (glucosamine (UDP-N-acetyl)-2-epimerase/N-acetylmannosamine kinase)
- TFAP2A (transcription factor AP-2 alpha)
- FRAS1 (Fraser extracellular matrix complex subunit 1)
- ACTB (actin beta)
- LETM1 (leucine zipper and EF-hand containing transmembrane protein 1)
- NIPBL (NIPBL cohesin loading factor)
- EFNB1 (ephrin B1)
- VPS13B (vacuolar protein sorting 13 homolog B)
- LRP2 (LDL receptor related protein 2)
- SPRED1 (sprouty related EVH1 domain containing 1)
- DMPK (DM1 protein kinase)
- POLR1D (RNA polymerase I and III subunit D)
- PTPN11 (protein tyrosine phosphatase non-receptor type 11)
- DOCK6 (dedicator of cytokinesis 6)
- ZDHHC15 (zDHHC palmitoyltransferase 15)
- MAP2K2 (mitogen-activated protein kinase kinase 2)
- FREM2 (FRAS1 related extracellular matrix 2)
- MED12 (mediator complex subunit 12)
- LHX1 (LIM homeobox 1)
- TMCO1 (transmembrane and coiled-coil domains 1)
- ACTG1 (actin gamma 1)
- ZC4H2 (zinc finger C4H2-type containing)
- GDF6 (growth differentiation factor 6)
- KRAS (KRas proto-oncogene, GTPase)
- GDF3 (growth differentiation factor 3)
- IRX5 (iroquois homeobox 5)
- THOC6 (THO complex subunit 6)
- SOS1 (SOS Ras/Rac guanine nucleotide exchange factor 1)
